# Generalized Osteosclerosis

Organism: Homo sapiens
Source: Harmonizome dataset DisGeNET Gene-Phenotype Associations
Set type: phenotype
Association: gene-phenotype associations curated from genetic association studies
Measurement: genetic association by data aggregation from genome-wide association and other genetic association studies

An abnormal increase of bone mineral density with generalized involvement of the skeleton. (Human Phenotype Ontology, HP_0005789)

Genes (8):
CLCN7 DHCR24 LEMD3 LRP5 PLEKHM1 PTH1R SOST TCIRG1

Link: https://www.disgenet.org/browser/0/1/0/C1843331
